ZNF660 (zinc finger protein 660)
Homo sapiens, TransmiR v3, ChIP-seq

Level 1: binding at a predicted promoter (13):
hsa-let-7c, hsa-mir-12136, hsa-mir-125b-2, hsa-mir-1302-10, hsa-mir-26a-2, hsa-mir-3675, hsa-mir-4496, hsa-mir-4530, hsa-mir-4793, hsa-mir-6797, hsa-mir-6859-2, hsa-mir-7-3, hsa-mir-99a

Level 2: binding at a promoter supported by high-throughput data (10):
- hsa-mir-3115
- hsa-mir-6859-3
- hsa-mir-6878
- hsa-mir-320b-2
- hsa-mir-5094
- hsa-mir-6803
- hsa-mir-5009
- hsa-mir-6804
- hsa-mir-6802
- hsa-mir-762
